RH30 SOFT TISSUE
Homo sapiens, Enrichr library Cancer Cell Line Encyclopedia

Set type: genes highly expressed in a cancer cell line relative to other lines
Resource: https://portals.broadinstitute.org/ccle/home

Genes (315):
ACTR1A, STAC3, PRR12, NOS1, ROBO4, CACNG8, COX10, POLR1G, SUFU, NCOR2, GBX2, JOSD2, CAV3, KSR1, VGLL2, PALM2AKAP2, ADAMTS5, KCND3, C2, C1orf105, ABI3, ERAL1, UCP3, PEG3, FITM1,
PDLIM3, MTMR3, LRRC10B, CPA5, SMYD5, PTPN21, STYXL2, VASH2, TFAP4, PIK3R2, PPP1R9B, SKP2, NGFR, LOC440132, PP12719, ANKRD13B, MAN1C1, FAM225A, NPPB, PKNOX2, MUSK, GLI1, CNOT3, NKIRAS2, RAPSN,
SHF, SORCS1, NEGR1, LINC00626, DRG2, OLFML3, SCN5A, C6orf15, XTBD1, XIRP1, POLN, MBD6, ADGRA1, TLX3, FAM178B, COL14A1, C10orf71, CDH15, KCNU1, NAB2, ADAMTS16, ATP1A3, TSPAN31, SYNDIG1, PDLIM7,
GJD4, LOC284648, ST8SIA2, ELMOD1, ZNF556, RAPGEF1, HDAC6, MYO18B, EEF1AKMT3, SPSB4, LRRC17, DRD2, LOC152225, SGCA, H1-9P, LOC100505484, GALNT16, CACTIN, GBF1, RAB11B, SOX8, OS9, SHD, RYR3, PID1,
LOC100131434, RTN4RL2, NCAM1, CA3, PGF, CYRIA, FOXP2, TPPP3, PIPOX, DES, GATM, LOC100652931, CACNB1, FGF8, LMTK1, SLC26A10P, CCDC8, CTDSP2, XRN1, MYL1, MPP2, ZBTB39, SRPK3, FOLR1, FLCN,
LZTS2, ELK1, MAPKAPK2, HUNK, ALKBH5, WSCD1, CLTCL1, CYP26B1, MARCHF3, CHRND, CARD14, MAST2, HEYL, ATOH8, HIPK1, TSPAN18, CD5L, LBX1-AS1, ENO3, GALK1, LMF1, TGFBR1, XRCC3, LOC100505974, NRXN2,
CHRNB1, CLCN5, ITGA7, C1QTNF2, CDON, LIMS2, DMBT1, LLGL1, CCDC7, GAA, ZNF668, HSD17B3, MYO7A, ZNF358, PRUNE2, FZR1, METTL1, SLC30A3, GPR153, PPME1, COL15A1, CASKIN2, TSFM, LOC100506769, TXNRD2,
C19orf47, DMRTA2, N4BP3, IP6K3, ARHGEF25, PLXNA4, ADORA1, SMIM11, NEB, MSTN, HMCN2, E2F1, DNAJB5, FNDC5, SYNPO2L, SBF1, NHERF2, EFS, PRM3, SH3GL3, MEGF10, TMEM120B, ALPK3, DRP2, RARA,
GTPBP1, TTN, TRARG1, UGT3A1, TCF7L1, ASB5, SCAF1, LINC01816, SIX2, LRP1, DYSF, RAB15, LOC400548, ANK1, SARDH, DMPK, ADAM6, NKX6-1, FGFR4, LOC643923, SCARF2, TBX1, CORO6, PTH1R, ARHGAP6,
CHRNA1, TNNI1, MARS1, DLX4, ZDHHC8, MYF5, TBX15, JSRP1, DCTN1, EVI5L, TMEM201, MAPK8IP1, CYP27B1, PECAM1, OLFML2B, NTN1, MYOD1, TNS1, BRSK1, DUSP13B, MYL11, LEFTY1, MYOG, KLHL40, CCDC140,
PDZD4, HHAT, LINC00619, CPZ, SHMT2, KREMEN2, KLHL41, ANKS6, M1, PTK7, RIPPLY1, F13A1, ASB1, C3AR1, MEDAG, HDLBP, NUP210L, CAD, ZBTB47, TNNT2, TEX2, STAB2, ATP1A2, RBM20, CAMK2N2,
MARCHF9, AP2A1, LBX1, TSPAN9, NUMA1, GPR3, KLC2, LOC100505574, LOC283875, HAVCR2, CSF1R, LOC100130938, RTN2, ATP23, NXPH4, RBFOX1, SF3A1, MAP3K7CL, LOC440028, PITX3, PARD6G, TEX29, SCN4A, NCKAP5L, SELENON,
TEAD2, GAS1, CDK4, AGAP2, PABPC5, AGAP2-AS1, UBE2L3, ELN, SEMA6B, AVIL, RASSF4, LRRC74A, RUNX2, ACTC1, IL21R
